GO term: hyperosmotic response
Species: Gallus gallus
Database: Gene Ontology annotations
Description: Any process that results in a change in state or activity of a cell or an organism (in terms of movement, secretion, enzyme production, gene expression, etc.) as a result of detection of, or exposure to, a hyperosmotic environment, i.e. an environment with a higher concentration of solutes than the organism or cell.
Identifier: GO:0006972
Synonyms: HOG response; hypertonic response; response to hypertonicity
Parent terms: is a response to osmotic stress
Child terms with annotated genes: cellular hyperosmotic response (5)
Aspect: biological process
Evidence codes: IBA biological aspect of ancestor

Genes annotated directly (1):
- AQP1 (aquaporin 1): involved in, IBA

Further genes annotated to more specific terms (4):
- RCSD1 (RCSD domain containing 1)
- STK39 (serine/threonine kinase 39)
- WNK1 (WNK lysine deficient protein kinase 1)
- YBX3 (Y-box binding protein 3)
